choanal atresia
Homo sapiens, Harmonizome dataset HPO Gene-Disease Associations

OMIM mapping confirmed by DO. [SN]. (Human Disease Ontology, DOID_9574)

Link: http://compbio.charite.de/hpoweb/showterm?id=HP:0000453
Set type: phenotype
Association: gene-phenotype associations by mapping disease genes to disease phenotypes
Measurement: association by data aggregation

Genes (62):
- ANTXR1 (ANTXR cell adhesion molecule 1)
- BCR (BCR activator of RhoGEF and GTPase)
- BRCA2 (BRCA2 DNA repair associated)
- BRIP1 (BRCA1 interacting DNA helicase 1)
- CHD7 (chromodomain helicase DNA binding protein 7)
- CRKL (CRK like proto-oncogene, adaptor protein)
- DHCR7 (7-dehydrocholesterol reductase)
- DHODH (dihydroorotate dehydrogenase (quinone))
- EFTUD2 (elongation factor Tu GTP binding domain containing 2)
- ERCC4 (ERCC excision repair 4, endonuclease catalytic subunit)
- ERF (ETS2 repressor factor)
- FAM20C (FAM20C golgi associated secretory pathway kinase)
- FANCA (FA complementation group A)
- FANCB (FA complementation group B)
- FANCC (FA complementation group C)
- FANCD2 (FA complementation group D2)
- FANCE (FA complementation group E)
- FANCF (FA complementation group F)
- FANCG (FA complementation group G)
- FANCI (FA complementation group I)
- FANCL (FA complementation group L)
- FANCM (FA complementation group M)
- FGF10 (fibroblast growth factor 10)
- FGFR1 (fibroblast growth factor receptor 1)
- FGFR2 (fibroblast growth factor receptor 2)
- FGFR3 (fibroblast growth factor receptor 3)
- FOXE1 (forkhead box E1)
- HDAC8 (histone deacetylase 8)
- HOXD13 (homeobox D13)
- IGBP1 (immunoglobulin binding protein 1)
- IRF6 (interferon regulatory factor 6)
- LMNA (lamin A/C)
- MAPK1 (mitogen-activated protein kinase 1)
- MBTPS2 (membrane bound transcription factor peptidase, site 2)
- MED12 (mediator complex subunit 12)
- NBN (nibrin)
- NFIX (nuclear factor I X)
- NIPBL (NIPBL cohesin loading factor)
- OFD1 (OFD1 centriole and centriolar satellite protein)
- PALB2 (partner and localizer of BRCA2)
- POLR1C (RNA polymerase I and III subunit C)
- POLR1D (RNA polymerase I and III subunit D)
- POR (cytochrome p450 oxidoreductase)
- PTDSS1 (phosphatidylserine synthase 1)
- PTH1R (parathyroid hormone 1 receptor)
- PTPN14 (protein tyrosine phosphatase non-receptor type 14)
- RAD21 (RAD21 cohesin complex component)
- RAD51C (RAD51 paralog C)
- SALL4 (spalt like transcription factor 4)
- SEMA3E (semaphorin 3E)
- SETBP1 (SET binding protein 1)
- SHH (sonic hedgehog signaling molecule)
- SLX4 (SLX4 structure-specific endonuclease subunit)
- SMC1A (structural maintenance of chromosomes 1A)
- SMC3 (structural maintenance of chromosomes 3)
- SPINT2 (serine peptidase inhibitor, Kunitz type 2)
- TCOF1 (treacle ribosome biogenesis factor 1)
- TCTN3 (tectonic family member 3)
- TP63 (tumor protein p63)
- WNT3 (Wnt family member 3)
- ZMPSTE24 (zinc metallopeptidase STE24)
- ZNF335 (zinc finger protein 335)
